microRNA set: Irritable Bowel Syndrome
Species: Homo sapiens
Database: miEAA, HMDD precursor

microRNAs (16):
- hsa-mir-223
- hsa-mir-29a
- hsa-mir-342
- hsa-mir-192
- hsa-mir-221
- hsa-mir-145
- hsa-let-7i
- hsa-mir-375
- hsa-let-7f-5p
- hsa-mir-510
- hsa-mir-21
- hsa-mir-592
- hsa-mir-130b
- hsa-mir-150
- hsa-mir-132
- hsa-mir-200a
